# negative regulation of interleukin-17 production (GO:0032700)

Organism: Rattus norvegicus
Source: miEAA, GO Annotations indirect mature

microRNAs (7):
rno-miR-144-3p, rno-miR-7a-5p, rno-miR-7b, rno-miR-199a-5p, rno-miR-27a-3p, rno-miR-181c-5p, rno-miR-344b-1-3p
